# vesicle fusion

Organism: Rattus norvegicus
Source: Gene Ontology annotations
Aspect: biological process
Evidence codes: IBA biological aspect of ancestor; IDA direct assay; IEA electronic annotation; IMP mutant phenotype; ISO sequence orthology; ISS sequence or structural similarity

Fusion of the membrane of a transport vesicle with its target membrane.

Genes annotated directly (17):
- Cav2 (caveolin 2): involved in, ISO; ISS PMID:12743374
- Chp1 (calcineurin-like EF-hand protein 1): involved in, IDA PMID:8626580
- Dysf (dysferlin): involved in, ISO
- Eea1 (early endosome antigen 1): involved in, IEA; ISO
- Gnai3 (G protein subunit alpha i3): involved in, IDA PMID:12038977
- Snap23 (synaptosome associated protein 23): involved in, ISO
- Snap25 (synaptosome associated protein 25): involved in, ISO
- Stx11 (syntaxin 11): involved in, IEA; ISO
- Stx1a (syntaxin 1A): involved in, IBA; IEA; ISO
- Stx3 (syntaxin 3): acts upstream of or within, ISO | involved in, IBA
- Stx6 (syntaxin 6): involved in, IBA; IEA; ISO
- Stx7 (syntaxin 7): involved in, IDA PMID:15133481; IBA
- Stx8 (syntaxin 8): involved in, IDA PMID:15133481; IBA
- Syt1 (synaptotagmin 1): involved in, IDA PMID:24001110; IMP PMID:24001110; IMP PMID:27083046
- Vamp2 (vesicle-associated membrane protein 2): involved in, ISS; IBA; ISO
- Vamp7 (vesicle-associated membrane protein 7): involved in, IDA PMID:15133481; IEA; ISO
- Vamp8 (vesicle-associated membrane protein 8): acts upstream of or within, ISO | involved in, IDA PMID:15133481; IBA; IEA; ISO

Genes annotated directly: acts upstream of or within, ISO (4):
- C2cd5 (C2 calcium-dependent domain containing 5)
- Tprg1l (tumor protein p63 regulated 1-like)
- Syde1 (synapse defective Rho GTPase activating protein 1)
- Vav3 (vav guanine nucleotide exchange factor 3)

Genes annotated directly: involved in, IBA (12):
Gosr1, Gosr2, Stx12, Stx17, Stx4, Stx5, Syt11, Syt4, Syt7, Vamp1, Vamp3, Vamp9

Further genes annotated to more specific terms (70):
Ankfy1, Arl8b, Atp13a2, Bet1, C9orf72, Chmp3, Cln3, Cltrn, Diaph3, Epg5, Kiaa0319l, Lmx1b, Myh10, Myh9, Nkd2, Pikfyve, Pip4k2a, Pip4k2b, Pla2g5, Plekhm1, Prrt2, Rab14, Rab20, Rab2a, Rab34,
Rab39a, Rab4b, Rab7a, Rab7b, Rab8a, Rubcnl, Rufy1, Rufy4, Samd9, Samd9l, Sec22b, Snap29, Snap47, Snapin, Snca, Sox30, Spg11, Stx1b, Stx2, Stxbp1, Stxbp2, Stxbp6, Tgfbrap1, Tlk1, Tmem175,
Tom1, Trarg1, Unc13a, Uso1, Uvrag, Vamp4, Vps11, Vps16, Vps18, Vps33a, Vps39, Vps41, Vps4a, Vps8, Vti1a, Vti1b, Yipf4, Yipf5, Yipf7, Ykt6

Identifier: GO:0006906
Parent terms: is a vesicle organization; is a organelle membrane fusion; part of vesicle-mediated transport
Child terms with annotated genes: endosomal vesicle fusion (12); SNARE complex assembly (17); Golgi vesicle fusion to target membrane (2); vesicle fusion with Golgi apparatus (10); multivesicular body-lysosome fusion (2); vesicle fusion with vesicle (1); autophagosome-lysosome fusion (22); autophagosome-endosome fusion (1); phagosome-lysosome fusion (12); vesicle fusion to plasma membrane (17); proacrosomal vesicle fusion (2); secretory granule-lysosome fusion (1)
